# response to 11-deoxycorticosterone

Organism: Mus musculus
Source: Gene Ontology annotations
Aspect: biological process
Evidence codes: IBA biological aspect of ancestor; ISO sequence orthology

Any process that results in a change in state or activity of a cell or an organism (in terms of movement, secretion, enzyme production, gene expression, etc.) as a result of a 11-deoxycorticosterone stimulus.

Genes annotated directly (2):
- Csn1s1 (casein alpha s1): involved in, IBA
- Hdac8 (histone deacetylase 8): involved in, ISO

Identifier: GO:1903496
Parent terms: is a response to mineralocorticoid; is a response to alcohol; is a response to ketone
